# Zxdc

Organism: Mus musculus
Source: miEAA, miRTarBase mature

microRNAs (8):
mmu-miR-210-3p, mmu-miR-24-3p, mmu-miR-329-3p, mmu-miR-362-3p, mmu-miR-362-5p, mmu-miR-466h-3p, mmu-miR-466i-3p, mmu-miR-5107-5p
